Organism: Drosophila melanogaster
Source: Alliance of Genome Resources curated wild-type expression

Genes expressed here (8):
- Gr66a (Gustatory receptor 66a): (adult stage, in situ reporter) PMID:11516643
- Gr22e (Gustatory receptor 22e): (adult stage, in situ reporter) PMID:11516643
- Ir20a (Ionotropic receptor 20a): (adult stage, in situ reporter) PMID:30315166
- Ir25a (Ionotropic receptor 25a): (adult stage, immunohistochemistry) PMID:20808886
- Ir100a (Ionotropic receptor 100a): (adult stage, in situ reporter) PMID:30315166; (adult stage, in situ reporter) PMID:20808886
- Ir76b (Ionotropic receptor 76b): (adult stage, in situ reporter) PMID:30315166
- Gr28b (Gustatory receptor 28b): (adult stage, in situ reporter) PMID:11516643
- Ir10a (Ionotropic receptor 10a): (adult stage, in situ reporter) PMID:30315166

Structure: dorsal cibarial sense organ neuron
Gustatory receptor neuron that innervates the dorsal cibarial sense organ of the adult pharynx.
Identifier: FBbt:00004022
Synonyms: DCSO GRN
Parent terms: is a sensory organ cell; is a gustatory receptor neuron of the adult pharynx
